Organism: Sus scrofa
Source: Gene Ontology annotations
Aspect: molecular function
Evidence codes: IEA electronic annotation

Genes annotated directly (3):
- ERI1: enables, IEA
- ISG20 (interferon stimulated exonuclease gene 20): enables, IEA
- DIS3L: enables, IEA

GO term: exoribonuclease II activity
Catalysis of the reaction: RNA + H2O = 5'-phosphomononucleotides. Cleaves RNA in the 3' to 5' direction.
Identifier: GO:0008859
Synonyms: RNase II activity
Parent terms: is a 3'-5'-RNA exonuclease activity
